abolished spindle pole body-led chromosome movement during mitotic interphase
Schizosaccharomyces pombe, PomBase single-locus phenotype annotations

A cellular process phenotype observed in the vegetative growth phase of the life cycle in which rapid, back-and-forth movement of the mitotic spindle pole body (SPB), and associated chromosome movement, do not occur. Normally, SPB oscillation occurs during mitotic interphase (as well as prophase) but is restricted to a small space.

Identifier: FYPO:0007192
Synonyms: abolished mitotic SPB oscillation during mitotic interphase; abolished mitotic spindle pole body movement during mitotic interphase; abolished mitotic spindle pole body oscillation during mitotic interphase; abolished spindle pole body-led chromosome movement during mitotic interphase during vegetative growth; mitotic spindle pole body oscillation abolished during mitotic interphase
Parent terms: is a abnormal spindle pole body-led chromosome movement during mitotic interphase

Genes whose perturbation gives this phenotype (1):
- mto1 (gamma tubulin complex linker Mto1): mto1delta (deletion, cell growth assay) PMID:31483748
